chemorepulsion of axon
Bos taurus, Gene Ontology annotations

The process in which a neuron growth cone is directed to a specific target site in response to a repulsive chemical cue.

Identifier: GO:0061643
Parent terms: is a negative chemotaxis; part of axon guidance; part of cellular response to chemical stimulus
Child terms with annotated genes: chemorepulsion of dopaminergic neuron axon (1)
Aspect: biological process
Evidence codes: IEA electronic annotation

Genes annotated directly (1):
- NTN1 (netrin 1): involved in, IEA

Further genes annotated to more specific terms (1):
- WNT5A (Wnt family member 5A)
